eif3k
Homo sapiens, Harmonizome dataset GeneRIF Biological Term Annotations

eukaryotic translation initiation factor 3, subunit K. The 700-kD eukaryotic translation initiation factor-3 (eIF3) is the largest eIF and contains at least 12 subunits, including EIF2S12. eIF3 plays an essential role in translation by binding directly to the 40S ribosomal subunit and promoting formation of the 40S preinitiation complex (Mayeur et al., 2003 [PubMed 14519125]).[supplied by OMIM, Mar 2008] (NCBI Entrez Gene Database, 27335)

Set type: biological term
Association: gene-biological term associations from literature-supported statements describing functions of genes
Measurement: association by literature curation

Genes (5):
EIF3K, KRT18, CASP3, CCND3, KRT8
